ATP:3'-cytidine-cytidine-tRNA adenylyltransferase activity
Arabidopsis thaliana, Gene Ontology annotations

Catalysis of the reaction: a tRNA with a 3' CC end + ATP = a tRNA with a 3' CCA end + diphosphate.

Identifier: GO:0052929
Synonyms: ATP:3'-CC-tRNA adenylyltransferase activity
Parent terms: is a adenylyltransferase activity; is a catalytic activity, acting on a tRNA
Aspect: molecular function
Evidence codes: IBA biological aspect of ancestor

Genes annotated directly (1):
- AT1G22660 (Polynucleotide adenylyltransferase family protein): enables, IBA
